PMC4503669-pone.0132767.s006.xlsx-miR-34 Down-Regulated genes-Unnamed 3
Homo sapiens, Enrichr library Rummagene signatures

Study: PMC4503669
Set type: gene sets mined from supplementary tables of open-access papers
Resource: https://rummagene.com/

Labelled down (137):
- RAVER2 (ribonucleoprotein, PTB binding 2)
- MTDH (metadherin)
- MIEF1 (mitochondrial elongation factor 1)
- LITAF (lipopolysaccharide induced TNF factor)
- CCN2 (cellular communication network factor 2)
- VPS26A (VPS26 retromer complex component A)
- VPS36 (vacuolar protein sorting 36 homolog)
- CAPN2 (calpain 2)
- CDK19 (cyclin dependent kinase 19)
- FAM171A1 (family with sequence similarity 171 member A1)
- SDAD1 (SDA1 domain containing 1)
- TM2D2 (TM2 domain containing 2)
- DNASE2 (deoxyribonuclease 2, lysosomal)
- GPT2 (glutamic--pyruvic transaminase 2)
- CAV1 (caveolin 1)
- ACTR1A (actin related protein 1A)
- CDK6 (cyclin dependent kinase 6)
- BPNT2 (3'(2'), 5'-bisphosphate nucleotidase 2)
- RBM14 (RNA binding motif protein 14)
- CTSB (cathepsin B)
- QDPR (quinoid dihydropteridine reductase)
- HSPA5 (heat shock protein family A (Hsp70) member 5)
- CDK4 (cyclin dependent kinase 4)
- ZZZ3 (zinc finger ZZ-type containing 3)
- RBM14-RBM4 (RBM14-RBM4 readthrough)
- TACSTD2 (tumor associated calcium signal transducer 2)
- ZNF679 (zinc finger protein 679)
- MDM4 (MDM4 regulator of p53)
- PURB (purine rich element binding protein B)
- MCM3 (minichromosome maintenance complex component 3)
- ARL5B (ARF like GTPase 5B)
- NAA50 (N-alpha-acetyltransferase 50, NatE catalytic subunit)
- CAMKMT (calmodulin-lysine N-methyltransferase)
- HMBS (hydroxymethylbilane synthase)
- SLC38A1 (solute carrier family 38 member 1)
- LZTFL1 (leucine zipper transcription factor like 1)
- DTL (denticleless E3 ubiquitin protein ligase adapter)
- PITPNA (phosphatidylinositol transfer protein alpha)
- LONRF1 (LON peptidase N-terminal domain and ring finger 1)
- DENND6A (DENN domain containing 6A)
- E2F5 (E2F transcription factor 5)
- CEBPG (CCAAT enhancer binding protein gamma)
- DCBLD1 (discoidin, CUB and LCCL domain containing 1)
- WNT3A (Wnt family member 3A)
- TRIB3 (tribbles pseudokinase 3)
- UBQLN2 (ubiquilin 2)
- HSD17B10 (hydroxysteroid 17-beta dehydrogenase 10)
- TNFRSF12A (TNF receptor superfamily member 12A)
- AZI2 (5-azacytidine induced 2)
- PPP1R11 (protein phosphatase 1 regulatory inhibitor subunit 11)
- SNRPD3 (small nuclear ribonucleoprotein D3 polypeptide)
- PRSS8 (serine protease 8)
- TUFT1 (tuftelin 1)
- XRCC6 (X-ray repair cross complementing 6)
- NDC1 (NDC1 transmembrane nucleoporin)
- FGFRL1 (fibroblast growth factor receptor like 1)
- STRAP (serine/threonine kinase receptor associated protein)
- PHGDH (phosphoglycerate dehydrogenase)
- ERLIN1 (ER lipid raft associated 1)
- DENND10P1 (DENND10 pseudogene 1)
- ARAF (A-Raf proto-oncogene, serine/threonine kinase)
- ARHGAP1 (Rho GTPase activating protein 1)
- RPIA (ribose 5-phosphate isomerase A)
- PTPRG (protein tyrosine phosphatase receptor type G)
- GINS3 (GINS complex subunit 3)
- VAMP3 (vesicle associated membrane protein 3)
- REEP5 (receptor accessory protein 5)
- FNDC3B (fibronectin type III domain containing 3B)
- PCK2 (phosphoenolpyruvate carboxykinase 2, mitochondrial)
- SINHCAF (SIN3-HDAC complex associated factor)
- CCN1 (cellular communication network factor 1)
- GINM1 (glycosylated integral membrane protein 1)
- E2F3 (E2F transcription factor 3)
- THBS1 (thrombospondin 1)
- USP3 (ubiquitin specific peptidase 3)
- CHRAC1 (chromatin accessibility complex subunit 1)
- ZNF486 (zinc finger protein 486)
- KIF1C (kinesin family member 1C)
- CRIP2 (cysteine rich protein 2)
- PCGF2 (polycomb group ring finger 2)
- RBSN (rabenosyn, RAB effector)
- DENND10 (DENN domain containing 10)
- MAK16 (MAK16 homolog)
- XBP1 (X-box binding protein 1)
- SKP1 (S-phase kinase associated protein 1)
- TMEM243 (transmembrane protein 243)
- DHX40 (DEAH-box helicase 40)
- GFM1 (G elongation factor mitochondrial 1)
- TPBG (trophoblast glycoprotein)
- PCOLCE2 (procollagen C-endopeptidase enhancer 2)
- HYPK (huntingtin interacting protein K)
- BMP7 (bone morphogenetic protein 7)
- LRRC58 (leucine rich repeat containing 58)
- CDCA7 (cell division cycle associated 7)
- GNPDA1 (glucosamine-6-phosphate deaminase 1)
- MYB (MYB proto-oncogene, transcription factor)
- ATP6V0E1 (ATPase H+ transporting V0 subunit e1)
- VCL (vinculin)
- ERO1A (endoplasmic reticulum oxidoreductase 1 alpha)
- LRRC26 (leucine rich repeat containing 26)
- ELAVL1 (ELAV like RNA binding protein 1)
- DUT (deoxyuridine triphosphatase)
- ATP1B3 (ATPase Na+/K+ transporting subunit beta 3)
- TMEM70 (transmembrane protein 70)
- THEM6 (thioesterase superfamily member 6)
- B4GALT3 (beta-1,4-galactosyltransferase 3)
- ZC3H15 (zinc finger CCCH-type containing 15)
- ZNF148 (zinc finger protein 148)
- DNM1L (dynamin 1L)
- SLC25A13 (solute carrier family 25 member 13)
- MAPK1IP1L (mitogen-activated protein kinase 1 interacting protein 1 like)
- API5 (apoptosis inhibitor 5)
- MTMR6 (myotubularin related protein 6)
- MET (MET proto-oncogene, receptor tyrosine kinase)
- MEX3C (mex-3 RNA binding family member C)
- FERMT2 (FERM domain containing kindlin 2)
- RAB31 (RAB31, member RAS oncogene family)
- THAP12 (THAP domain containing 12)
- ARL3 (ARF like GTPase 3)
- NIBAN1 (niban apoptosis regulator 1)
- CHST12 (carbohydrate sulfotransferase 12)
- USP49 (ubiquitin specific peptidase 49)
- ZNF506 (zinc finger protein 506)
- PXDN (peroxidasin)
- JPT1 (Jupiter microtubule associated homolog 1)
- TSKU (tsukushi, small leucine rich proteoglycan)
- STK39 (serine/threonine kinase 39)
- ZNF735 (zinc finger protein 735)
- ZNF722 (zinc finger protein 722)
- CEP55 (centrosomal protein 55)
- PSME3 (proteasome activator subunit 3)
- GNB1L (G protein subunit beta 1 like)
- CCDC59 (coiled-coil domain containing 59)
- PARN (poly(A)-specific ribonuclease)
- PLEKHA1 (pleckstrin homology domain containing A1)
- FEM1A (fem-1 homolog A)
- LSM10 (LSM10, U7 small nuclear RNA associated)
